Organism: Homo sapiens
Source: Gene Ontology annotations
Aspect: molecular function
Evidence codes: IBA biological aspect of ancestor; IDA direct assay; IEA electronic annotation; IGI genetic interaction; ISS sequence or structural similarity; NAS non-traceable author statement; TAS traceable author statement

Genes annotated directly (12):
- APAF1 (apoptotic peptidase activating factor 1): enables, IEA
- ATP2A3 (ATPase sarcoplasmic/endoplasmic reticulum Ca2+ transporting 3): enables, IDA (has input CASP3; part of intrinsic apoptotic signaling pathway in response to endoplasmic reticulum stress) PMID:16725111
- BCL2L13 (BCL2 like 13): enables, NAS PMID:11262395
- BEX3 (brain expressed X-linked 3): enables, TAS
- CASP1 (caspase 1): enables, TAS PMID:10799503
- CASP8 (caspase 8): enables, IEA
- CASP8AP2 (caspase 8 associated protein 2): enables, ISS
- CTSH (cathepsin H): enables, IDA PMID:20435891; IBA; IEA
- NGF (nerve growth factor): enables, IGI with NGFR (positively regulates neuron apoptotic process) PMID:11927634
- NKX3-1 (NK3 homeobox 1): enables, IDA PMID:19266349
- NLRP1 (NLR family pyrin domain containing 1): enables, NAS PMID:11076957
- NOD1 (nucleotide binding oligomerization domain containing 1): enables, TAS PMID:10329646

Complexes and other annotated entities (1):
- Caspase-2 PIDDosome: enables, IDA PMID:15073321

GO term: cysteine-type endopeptidase activator activity involved in apoptotic process
Binds to and increases the rate of proteolysis catalyzed by a cysteine-type endopeptidase involved in the apoptotic process.
Identifier: GO:0008656
Parent terms: is a peptidase activator activity involved in apoptotic process; is a cysteine-type endopeptidase regulator activity involved in apoptotic process
